Therapeutic Target Database, patented-recorded target

Drugs by highest clinical status
Patented: PMID27376512-Compound-Figure2aExample1 (inhibitor)

Function: Essential for the function of DNMT3A and DNMT3B: activates DNMT3A and DNMT3B by binding to their catalytic domain. Acts by accelerating the binding of DNA and S-adenosyl-L-methionine (AdoMet) to the methyltransferases and dissociates from the complex after DNA binding to the methyltransferases. Recognizes unmethylated histone H3 lysine 4 (H3K4me0) and induces de novo DNA methylation by recruitment or activation of DNMT3. Plays a key role in embryonic stem cells and germ cells. In germ cells, required for the methylation of imprinted loci together with DNMT3A. In male germ cells, specifically required to methylate retrotransposons, preventing their mobilization. Plays a key role in embryonic stem cells (ESCs) by acting both as an positive and negative regulator of DNA methylation. While it promotes DNA methylation of housekeeping genes together with DNMT3A and DNMT3B, it also acts as an inhibitor of DNA methylation at the promoter of bivalent genes. Interacts with the EZH2 component of the PRC2/EED-EZH2 complex, preventing interaction of DNMT3A and DNMT3B with the PRC2/EED-EZH2 complex, leading to maintain low methylation levels at the promoters of bivalent genes. Promotes differentiation of ESCs into primordial germ cells by inhibiting DNA methylation at the promoter of RHOX5, thereby activating its expression. Catalytically inactive regulatory factor of DNA methyltransferases that can either promote or inhibit DNA methylation depending on the context.
Synonyms: DNA (cytosine-5)-methyltransferase 3-like
Gene: DNMT3L
Target: DNA [cytosine-5]-methyltransferase 3-like (DNMT3L)
